# RNA polymerase binding

Organism: Mus musculus
Source: Gene Ontology annotations
Aspect: molecular function
Evidence codes: IBA biological aspect of ancestor; IDA direct assay; IEA electronic annotation; IPI physical interaction; ISO sequence orthology; ISS sequence or structural similarity

Binding to an RNA polymerase molecule or complex.

Genes annotated directly (11):
- Pabpn1 (poly(A) binding protein, nuclear 1): enables, IDA PMID:22844456
- Phrf1 (PHD and ring finger domains 1): enables, ISS; ISO
- Brca1 (breast cancer 1, early onset): enables, ISS; IEA; ISO
- Tcerg1l (transcription elongation regulator 1-like): enables, IEA; IBA
- Zfp36 (zinc finger protein 36): enables, IDA PMID:22844456
- Tcerg1 (transcription elongation regulator 1 (CA150)): enables, IEA; IBA
- Dhx9 (DExH-box helicase 9): enables, ISS; ISO
- Rrn3 (RRN3 RNA polymerase I transcription factor homolog (yeast)): enables, IDA PMID:8413268
- Per2 (period circadian clock 2): enables, IPI with Polr2a PMID:22767893
- Wdhd1 (WD repeat and HMG-box DNA binding protein 1): enables, IDA PMID:21266480
- Gsg1 (germ cell associated 1): enables, IPI with Papolb (has input Papolb) PMID:18325338

Genes annotated directly: enables, ISO (4):
- Anp32b (acidic nuclear phosphoprotein 32 family member B)
- Bin1 (bridging integrator 1)
- Ercc6 (excision repair cross-complementing rodent repair deficiency, complementation group 6)
- Scaf8 (SR-related CTD-associated factor 8)

Genes annotated directly: enables, IEA; ISO (8):
Ccnt1 Ccnt2 Nedd4 Pkn2 Ppib Stom Taf10 Ythdc2

Further genes annotated to more specific terms (67):
Ago1 Ago2 Ahr Ar Brd4 Ccar2 Cdc73 Crebbp Ctdp1 Ctr9 Drap1 Edf1 Elof1 Elp2 Erbb2 Ercc1 Ercc4 Ercc5 Esr1 Esrrb Fbl Foxf2 Gpn1 Gtf2a1 Gtf2a2
Gtf2b Gtf2e2 Gtf2f1 Hnrnpu Leo1 Maf1 Myzap Ncoa3 Nolc1 Nop58 Paf1 Pcf11 Pcif1 Polr2m Recql5 Rpap2 Rprd1a Rprd1b Rprd2 Rtf1 Rtraf Ruvbl1 Ruvbl2 Scaf1 Scaf4
Smyd2 Smyd3 Spty2d1 Supt4a Supt4b Taf1 Taf7 Tbp Tcf4 Trp53 Uri1 Uvssa Wac Wdr43 Whr1 Zfp326 Znhit6

Identifier: GO:0070063
Parent terms: is a enzyme binding
Child terms with annotated genes: RNA polymerase core enzyme binding (69)
